regulation of mRNA processing (GO:0050684)
Danio rerio, FishEnrichr library GO Biological Process 2018

Set type: genes annotated to a Gene Ontology biological process

Genes (17):
dhx9 iws1 jmjd6 mettl16 ptcd2 rbm26 rbm27 rbm42 safb si:ch211-220i18 sltm srpk1a srpk1b srpk2 srpk3 supt6h ybx1
